negative regulation of cellular response to vascular endothelial growth factor stimulus
Mus musculus, Gene Ontology annotations

Any process that stops, prevents or reduces the frequency, rate or extent of cellular response to vascular endothelial growth factor stimulus.

Identifier: GO:1902548
Synonyms: down regulation of cellular response to vascular endothelial growth factor; down regulation of cellular response to vascular endothelial growth factor stimulus; down regulation of cellular response to VEGF; down-regulation of cellular response to vascular endothelial growth factor; down-regulation of cellular response to vascular endothelial growth factor stimulus; down-regulation of cellular response to VEGF
Parent terms: is a negative regulation of cellular response to growth factor stimulus; is a regulation of cellular response to vascular endothelial growth factor stimulus
Regulates: negatively regulates cellular response to vascular endothelial growth factor stimulus
Child terms with annotated genes: negative regulation of vascular endothelial growth factor signaling pathway (13)
Aspect: biological process
Evidence codes: IEA electronic annotation; ISO sequence orthology

Genes annotated directly (2):
- Atp2b4 (ATPase, Ca++ transporting, plasma membrane 4): involved in, IEA; ISO
- Adamts12 (ADAM metallopeptidase with thrombospondin type 1 motif 12): involved in, IEA; ISO

Further genes annotated to more specific terms (13):
- Adgra2 (adhesion G protein-coupled receptor A2)
- Hrg (histidine-rich glycoprotein)
- Spry2 (sprouty RTK signaling antagonist 2)
- Sema6a (sema domain, transmembrane domain (TM), and cytoplasmic domain, (semaphorin) 6A)
- Il12b (interleukin 12b)
- Dcn (decorin)
- Pik3cb (phosphatidylinositol-4,5-bisphosphate 3-kinase catalytic subunit beta)
- Angpt1 (angiopoietin 1)
- Il12a (interleukin 12a)
- Dab2ip (disabled 2 interacting protein)
- Cadm4 (cell adhesion molecule 4)
- Nr2f2 (nuclear receptor subfamily 2, group F, member 2)
- Emilin1 (elastin microfibril interfacer 1)
